Transcription factor: ZNF358 (zinc finger protein 358)
Species: Homo sapiens
Database: ChEA3 tissue library, breast
Content: genes co-expressed with the factor in samples of this tissue

Co-expressed genes (300):
ZNF865 BTBD2 RAB11B MCRIP1 PIP5K1C FKBP8 LZTS2 SSBP4 ZDHHC1 SIX5 NUCB1 RNPEPL1 MAP1S RFNG PPP1R12C LRP3 ABHD17A SORBS3 TMEM259 SF3A2 GRAMD1A TLE5 LMF2 MAP2K7 MIB2
PLEKHA4 NFIC CSNK1G2 LTBP3 FAAP100 FASTK FBXW5 VEGFB POLRMT MBD3 SCRN2 PLEKHM2 ZNF524 UBXN6 FZR1 SELENON SPPL2B SLC38A10 GLIS2 XAB2 CTBP1 TESK1 MAP1LC3A TBC1D17 MED25
GNA11 ARHGEF10L MED16 CIC MAP3K6 PLD3 SHC2 ZNF775 SCAF1 WDTC1 TGFB1I1 INAFM1 MXD4 NISCH TYK2 HDAC7 TP53I13 CAMTA2 ENG DPP7 ATN1 MIIP GAA FHIP2B ZNF205
PIGQ ENKD1 FCGRT TNFSF12 ANKRD65 EML3 ARHGEF40 LIMS2 ZBTB47 CPTP MYL9 DCHS1 STK11 DNAJC4 ZYX CLASRP RAB3IL1 ARSA SCAP PTOV1 TLE2 FIZ1 PCBP4 AHDC1 DMPK
AGAP3 NCKAP5L IRF2BP1 SLC27A1 TNS2 NCOR2 CYB5R3 FES C1RL TECPR1 TRIM8 WDR81 CTDSP1 MXRA8 ZSCAN18 ARHGEF25 MIER2 GSDMD SBNO2 STK25 MAP3K11 PNPLA2 MEX3D CLCN7 RING1
FBXW4 CAPN10 LTBP4 SNTA1 CTIF TBKBP1 LZTR1 COL18A1 ZMIZ2 HSF1 DEAF1 SHARPIN SCAMP4 VWA1 ZBTB17 ZNF219 PLEKHH3 CDC42EP1 SKI TRMT2A ATP13A1 FAM89B B4GALT2 DUS1L PKD1
FBRSL1 C1QTNF5 RASIP1 VPS51 WASH7P EVA1B TCF7L1 HDAC5 STAB1 AC255361.1 WIZ CCDC106 TNFRSF14 ZDHHC8 TCIRG1 APBB1 ZSWIM4 HGS ARID5A PML DDAH2 BAHCC1 TAB1 SYMPK COL6A2
INPP5E YJU2B FAM234A TRABD RALGDS ACADS RP11-514P8.6 TUBGCP6 ADGRA2 MAN2B1 EHMT2 ADAMTS10 ARVCF SH3GL1 PTPN23 LAMB2 HPS1 PKD1P6 CYGB PARP3 RUSF1 SYNPO EGFL7 ARMC5 SHFL
PGLS ZBTB48 RHOT2 SMO TCN2 SLC2A4RG EMILIN1 PALM RCN3 ABTB1 GPSM1 MTMR9LP PALD1 DGAT1 FOXP4 EPN1 STRN4 TNK2 TMEM8B RERE TOM1 ARHGEF17 RAMP2 SELENOM TAGLN
SEMA6C COL6A1 NOTCH3 MGRN1 SLC39A13 SLC22A17 EFEMP2 C1QTNF1 SNAPC4 PCED1A TSPAN9 ZC3H3 TMEM204 HSPG2 ZFTRAF1 HECTD3 PCOLCE CD151 MAU2 LRCH4 HEXD FBXO46 OBSL1 CADM4 ZCCHC24
HES4 CD81 BOK NFIX APOE DCAF15 CC2D1A GPAA1 MLLT1 NFATC4 EFS UBALD1 PICK1 ATP13A2 PNMA8B TSSC4 DMWD TMEM129 PPP6R2 PHRF1 DVL1 ZNF580 P3H3 HIC1 ZNF213
ZNF444 NOTCH4 HDAC10 CEP131 RBPMS TAF1C SLC12A7 HSPA12B NEURL4 DLL4 DENND2B PELP1 PHF1 TSC2 SLC66A2 PLPP1 STAT6 TEPSIN SMARCD3 PIDD1 WBP1 ABHD14B INTS1 ADCY4 KAT2A
